Organism: Mus musculus
Source: Gene Ontology annotations
Aspect: biological process
Evidence codes: IMP mutant phenotype

Genes annotated directly (5):
- Wnk4 (WNK lysine deficient protein kinase 4): acts upstream of or within, IMP PMID:21317537
- Wnk1 (WNK lysine deficient protein kinase 1): acts upstream of or within, IMP PMID:21317537
- Stk39 (serine/threonine kinase 39): involved in, IMP PMID:21317537
- Wnk3 (WNK lysine deficient protein kinase 3): involved in, IMP PMID:21317537
- Nr1h3 (nuclear receptor subfamily 1, group H, member 3): involved in, IMP PMID:18806227

GO term: negative regulation of pancreatic juice secretion
Any process that decreases the rate, frequency or extent of pancreatic juice secretion, the regulated release of pancreatic juice by the exocrine pancreas into the upper part of the intestine.
Identifier: GO:0090188
Parent terms: is a negative regulation of secretion; is a negative regulation of digestive system process; is a regulation of pancreatic juice secretion
Regulates: negatively regulates pancreatic juice secretion
